Relations of Homo sapiens DCDC2C in curated interaction databases, through Pathway Commons

DCDC2C interacts with PRKD2 (BioGRID) [PMID 30652415].